Organism: Sus scrofa
Source: Gene Ontology annotations
Aspect: molecular function
Evidence codes: IBA biological aspect of ancestor; IEA electronic annotation

Genes annotated directly: enables, IEA (6):
SEC22B, STX10, STX19, STX1B, STX3, VAMP4

Genes annotated directly: enables, IBA (10):
- BET1 (Bet1 golgi vesicular membrane trafficking protein)
- VAMP3 (vesicle associated membrane protein 3)
- SNAP25 (synaptosome associated protein 25)
- VAMP2 (vesicle associated membrane protein 2)
- A0A8W4FLU3
- USE1 (unconventional SNARE in the ER 1)
- GOSR1
- SNAP29 (synaptosome associated protein 29)
- SNAP23 (synaptosome associated protein 23)
- VAMP7 (vesicle associated membrane protein 7)

Genes annotated directly: enables, IEA; IBA (13):
STX11, STX7, STX4, STX2, STX1A, BNIP1, GOSR2, STX16, VTI1A, STX17, STX5, STX18, STX12

Genes annotated directly: enables, IBA; IEA (4):
VAMP8, YKT6, VTI1B, BET1L

GO term: SNAP receptor activity
Acting as a marker to identify a membrane and interacting selectively with one or more SNAREs on another membrane to mediate membrane fusion.
Identifier: GO:0005484
Synonyms: SNARE
Parent terms: is a protein-macromolecule adaptor activity; part of fusogenic activity
